Organism: Mus musculus
Source: miEAA, miRTarBase mature

microRNAs (2):
mmu-miR-26a-5p, mmu-miR-3065-5p

microRNA set: Nudt11
